# negative regulation of necrotic cell death (GO:0060547)

Organism: Homo sapiens
Source: miEAA, GO Annotations mature

microRNAs (2):
- hsa-miR-223-3p
- hsa-miR-223-5p
